# Chiari type I malformation

Organism: Homo sapiens
Source: Human Phenotype Ontology gene annotations

Arnold-Chiari type I malformation refers to a relatively mild degree of herniation of the posteroinferior region of the cerebellum (the cerebellar tonsils) into the cervical canal with little or no displacement of the fourth ventricle. It is characterized by one or both pointed (not rounded) cerebellar tonsils that project 5 mm below the foramen magnum, measured by a line drawn from the basion to the opisthion (McRae Line)

Genes with this phenotype in their diseases (48):
- CDC45 (cell division cycle 45): Meier-Gorlin syndrome 7 (OMIM:617063, 1/15)
- CREBBP (CREB binding lysine acetyltransferase): Rubinstein-Taybi syndrome due to CREBBP mutations (ORPHA:353277, occasional)
- CSF1R (colony stimulating factor 1 receptor): brain abnormalities, neurodegeneration, and dysosteosclerosis (OMIM:618476, 1/4)
- CWC27 (CWC27 spliceosome associated cyclophilin): Brachydactyly-short stature-retinitis pigmentosa syndrome (ORPHA:166035, occasional)
- DHCR7 (7-dehydrocholesterol reductase): Smith-Lemli-Opitz syndrome (OMIM:270400, 2/55)
- DHDDS (dehydrodolichyl diphosphate synthase subunit): developmental delay and seizures with or without movement abnormalities (OMIM:617836, 1/8)
- DKK1 (dickkopf Wnt signaling pathway inhibitor 1): Arnold-Chiari malformation type I (ORPHA:268882, obligate)
- DNMT3A (DNA methyltransferase 3 alpha): Tatton-Brown-Rahman overgrowth syndrome (OMIM:615879, 1/1)
- DPF2 (double PHD fingers 2): Coffin-Siris syndrome 7 (OMIM:618027, 1/8)
- ELN (elastin): Williams-Beuren syndrome (OMIM:194050, 10%)
- EP300 (EP300 lysine acetyltransferase): Rubinstein-Taybi syndrome due to EP300 haploinsufficiency (ORPHA:353284, occasional)
- ERF (ETS2 repressor factor): craniosynostosis 4 (OMIM:600775, 4/26)
- FGFR2 (fibroblast growth factor receptor 2): Apert syndrome (OMIM:101200)
- H3-3A (H3.3 histone A): Bryant-Li-Bhoj neurodevelopmental syndrome 1 (OMIM:619720, 1/32)
- HRAS (HRas proto-oncogene, GTPase): Costello syndrome (OMIM:218040)
- KCNH5 (potassium voltage-gated channel subfamily H member 5): developmental and epileptic encephalopathy 112 (OMIM:620537, 1/15)
- KRAS (KRas proto-oncogene, GTPase): Noonan syndrome 3 (OMIM:609942, 1/2)
- LRRC7 (leucine rich repeat containing 7): autosomal dominant intellectual developmental disorder 77 (OMIM:621415, 1/1)
- MAF (MAF bZIP transcription factor): Aymé-Gripp syndrome (ORPHA:1272, frequent); Ayme-Gripp syndrome (OMIM:601088, occasional)
- MLXIPL (MLX interacting protein like): Williams-Beuren syndrome (OMIM:194050, 10%)
- NFIA (nuclear factor I A): 1p31p32 microdeletion syndrome (ORPHA:401986, frequent)
- NFKB2 (nuclear factor kappa B subunit 2): immunodeficiency, common variable, 10 (OMIM:615577, 2/4)
- NONO (non-POU domain containing octamer binding): Macrocephaly-intellectual disability-left ventricular non compaction syndrome (ORPHA:466791, occasional)
- NOTCH3 (notch receptor 3): lateral meningocele syndrome (OMIM:130720, 1/6)
- NOVA2 (NOVA alternative splicing regulator 2): neurodevelopmental disorder with or without autistic features and/or structural brain abnormalities (OMIM:618859, 1/6)
- PAX2 (paired box 2): renal coloboma syndrome (OMIM:120330)
- PEX11B (peroxisomal biogenesis factor 11 beta): peroxisome biogenesis disorder 14B (OMIM:614920, 1/1)
- PHEX (phosphate regulating endopeptidase X-linked): X-linked hypophosphatemia (ORPHA:89936, occasional)
- PIEZO2 (piezo type mechanosensitive ion channel component 2): Gordon syndrome (OMIM:114300, 3/12)
- PLAAT3 (phospholipase A and acyltransferase 3): lipodystrophy, familial partial, type 9 (OMIM:620683, 1/4)
- POLR3A (RNA polymerase III subunit A): Wiedemann-Rautenstrauch syndrome (ORPHA:3455, occasional)
- POLR3B (RNA polymerase III subunit B): Charcot-Marie-Tooth disease, demyelinating, IIA 1I (OMIM:619742, 1/6)
- PPP1CB (protein phosphatase 1 catalytic subunit beta): Noonan syndrome-like disorder with loose anagen hair 2 (OMIM:617506, 1/4)
- RAD51 (RAD51 recombinase): Fanconi anemia complementation group R (OMIM:617244, 1/1)
- SETBP1 (SET binding protein 1): Schinzel-Giedion syndrome (ORPHA:798, occasional)
- SH2B1 (SH2B adaptor protein 1): Proximal 16p11.2 microdeletion syndrome (ORPHA:261197, occasional)
- SKI (SKI proto-oncogene): Shprintzen-Goldberg syndrome (OMIM:182212)
- SLC13A1 (solute carrier family 13 member 1): hyposulfatemia with skeletal dysplasia (OMIM:621654, 1/1)
- SLC30A7 (solute carrier family 30 member 7): ZIEGLER-HUANG SYNDROME (OMIM:620501, 1/2)
- SLC39A14 (solute carrier family 39 member 14): hyperostosis cranialis interna (OMIM:144755, 1/13)
- SMO (smoothened, frizzled class receptor): Curry-Jones syndrome (OMIM:601707, 2/10); congenital hypothalamic hamartoma syndrome (OMIM:241800, 1/2)
- SPRED1 (sprouty related EVH1 domain containing 1): Legius syndrome (ORPHA:137605, very rare)
- STAG1 (STAG1 cohesin complex component): intellectual developmental disorder, autosomal dominant 47 (OMIM:617635, 1/17)
- STAT3 (signal transducer and activator of transcription 3): Autosomal dominant hyper-IgE syndrome due to STAT3 deficiency (ORPHA:2314, occasional)
- TAOK1 (TAO kinase 1): developmental delay with or without intellectual impairment or behavioral abnormalities (OMIM:619575, 1/20)
- TMEM94 (transmembrane protein 94): intellectual developmental disorder with cardiac defects and dysmorphic facies (OMIM:618316, 1/7)
- TRPM3 (transient receptor potential cation channel subfamily M member 3): neurodevelopmental disorder with hypotonia, dysmorphic facies, and skeletal anomalies, with or without seizures (OMIM:620224, 1/8)
- ZEB2 (zinc finger E-box binding homeobox 2): Mowat-Wilson syndrome due to monosomy 2q22 (ORPHA:261537, very rare); Mowat-Wilson syndrome due to a ZEB2 point mutation (ORPHA:261552, very rare)

Genes in whose patients this phenotype was looked for and not seen (4):
- KDM6A (lysine demethylase 6A): Kabuki syndrome 1 (OMIM:147920, 0/10)
- KMT2D (lysine methyltransferase 2D): Kabuki syndrome 1 (OMIM:147920, 0/10)
- NFIA : brain malformations with or without urinary tract defects (OMIM:613735, 0/1)
- SETD2 (SET domain containing 2, histone lysine methyltransferase): autosomal dominant intellectual developmental disorder 70 (OMIM:620157, 0/3); Rabin-Pappas syndrome (OMIM:620155, 0/12)

Identifier: HP:0007099
Synonyms: Arnold Chiari type I malformation; Arnold-Chiari type I malformation; Chiari I malformation
Parent terms: is a Chiari malformation
